# ferricrocin biosynthetic process

Organism: Aspergillus nidulans FGSC A4
Source: Gene Ontology annotations
Aspect: biological process
Evidence codes: IMP mutant phenotype

The chemical reactions and pathways resulting in the formation of ferricrocin, a cyclic hexapeptide siderophore with the structure Gly-Ser-Gly-(N5-acetyl-N5-hydroxyornithine)3.

Genes annotated directly (1):
- sidC (nonribosomal siderophore peptide synthase SidC): acts upstream of or within, IMP PMID:12828635

Identifier: GO:0031171
Synonyms: ferricrocin anabolism; ferricrocin biosynthesis; ferricrocin formation; ferricrocin synthesis
Parent terms: is a ferrichrome biosynthetic process
